Organism: Homo sapiens
Source: ChEA3 tissue library, all tissues
Content: genes co-expressed with the factor in samples of this tissue

Co-expressed genes (300):
TRBV25-1, MLLT11, RP4-614C10.3, GAPDHP27, JPT1, VN1R12P, RPL35P6, SRP14, SOX4, STMN1, GSTA4, TAGLN3, CRMP1, CCDC181, ATAT1, PAFAH2, HMGB3P32, FNBP1L, KLHL35, YWHAQ, UBE2E3, PAFAH1B3, CD200, RCN2, DLX1,
MRPS31P4, SRRD, NREP, TUBA1A, SSBP2, H3-3A, GNG2, CXADR, EIF4BP3, KLRF1, CRB1, SNRPGP4, PJA1, ZNF286B, ARMH4, DLX5, SOX11, ZSCAN26, ELAVL4, RNF5P1, ELAVL2, GDAP1L1, ZNF791, PCDHB2, RPAIN,
RP11-79P5.10, FXYD6, TUBB2B, PMS2P6, DLX2, RP11-395P16.1, SLC16A14, DTD1, SERF1A, MORN4, GSPT2, ACTL6B, CH17-13I23.1, TRAPPC4, RUFY3, DDX5, SHLD2P2, RP11-90H3.2, ZFP90, PGM2L1, SRP9, FKBP3, THG1L, GET1, CTC-281F24.2,
TMSB15B, INA, BLCAP, OCIAD2, FAM241B, ZNF613, TMEM169, TMSB15A, TERF2IP, GS1-257G1.1, EXOG, SKP1, ST8SIA2, PPIL3, TUBA1C, TCP11X1, PTBP2, PVRIG2P, GUF1, UBE2V2, DYNLT1, BTF3L4, KRABD5, TRAPPC2, LIN37,
TAS2R12P, BNIP3P10, FAM229B, CNOT4, TBP, SOX6, LTA, ST7, GAL3ST4, TSG101, PUS3, UBE2N, ZUP1, HNRNPA1P26, RAB1A, TUBB3, POLR2G, DNAJA1, NECAP1, FZD3, JAKMIP2, ZNF93, AC007272.3, ATXN7L3B, RAB4B-EGLN2,
GABRA3, TUBB2BP1, MAD2L1BP, AC011043.2, AC011841.1, RP3-391O22.3, PSPHP1, RPS19P3, GTF2A2, AASDHPPT, VBP1, GAD1, EIF4A1P10, TMEM14B, KIFAP3, RBM48, EIF1B, COX19, ANKS3, ITFG1, CERS5, ASCL1, DNAJA1P3, AC156455.2, ZNF124,
ATP6V1G1, MACROH2A2, STRAP, CSRNP3, PGAP4, PCMT1, SEC11C, SMARCE1, NBDY, LSM6, HYLS1, KMT5B, DPYSL5, GABARAP, CCDC112, ZNF138, GABARAPL2, ZNF292, YWHAEP7, PAIP2, RP11-275F13.3, THYN1, RP11-217O12.1, RPL7P10, AMZ2P1,
PDZD8, REEP1, DYNC2LI1, MSANTD3-TMEFF1, DCC, HSF2, C18orf32, RBX1, SAMD8, ERVK3-1, C14orf119, MTCL3, LHX8, RP4-800M22.1, RP11-366M4.17, ZNF195, IMMP1L, ZFP82, DLX6, MRPL42, SUMO1, PRR3, HSDL1, PSMC6, HDAC2,
MAGED4B, SUPT20H, ZNF730, ZC2HC1A, RP11-488L18.1, SKA2, UTP11, NDUFB8, ISCA2, IP6K2, REM2, CALM2, TRBV30, TMEM41B, COX7A2, BEX3, HNRNPDL, RPGRIP1L, TAF1B, KLHL7, COA3, AC068134.10, TNPO1P1, MYT1, FTLP10,
DYNC1LI1, BEX2, PTP4A1P3, CCDC42, SUMO2, RP11-599B13.6, TCEAL7, ZNF738, TBCB, PRPSAP1, RO60, NUDT11, KIAA1958, RP11-208G20.2, HSP90AA6P, RP11-1094M14.7, KLC1, MISO1, USP11, ACTL6A, GIMAP6, AMN1, MYL12BP3, PCBP4, ATCAY,
VPS29, ZNF253, ATL1, GDAP1, FMC1, CACFD1, RTL8B, ZNF117, NANOGP1, C22orf42, ANKRD46, CFAP20, TXNDC17, SNRPE, RP4-799P18.5, CD24, TAC1, LCORL, GAREM2, RP11-193H5.8, SSBP1, MAP2, PSMC5, RIC3, SUGT1,
DENND10, CYP2D8P, RAB33A, SLC35A1, NKAP, IFT52, ZNF570, BEX1, MAPK8, PET100, TAS2R14, NXPH1, TBPL1, HMGB3P1, RP11-59H7.1, ATRX, PXYLP1, SVBP, WDR54, DZANK1, CRYZL1, DRAXIN, CNOT6LP1, SLU7, SNTG1

Transcription factor: ZSCAN16 (zinc finger and SCAN domain containing 16)
